Gene list: BLOC-1 complex
Species: Homo sapiens
Database: Harmonizome dataset GO Cellular Component Annotations 2025
Description: A protein complex required for the biogenesis of specialized organelles of the endosomal-lysosomal system, such as melanosomes and platelet dense granules. Many of the protein subunits are conserved between mouse and human; the mouse complex contains the Pallidin, Muted, Cappuccino, Dysbindin, Snapin, BLOS1, BLOS2, AND BLOS3 proteins. (Gene Ontology, GO_0031083)
Link: http://amigo.geneontology.org/amigo/term/GO:0031083
Set type: cellular component
Association: gene-cellular component associations from curated gene annotations
Measurement: association by literature curation

Genes (15):
BCAS4 BLOC1S1 BLOC1S2 BLOC1S3 BLOC1S4 BLOC1S5 BLOC1S6 DTNBP1 KXD1 PI4K2A SNAP25 SNAP47 SNAPIN STX12 WASHC4
